Organism: Homo sapiens
Source: Human Phenotype Ontology gene annotations

Genes with this phenotype in their diseases (26):
- ALDH18A1 (aldehyde dehydrogenase 18 family member A1): Autosomal dominant cutis laxa (ORPHA:90348, very frequent); cutis laxa, autosomal dominant 3 (OMIM:616603, 8/8)
- ALG8 (ALG8 alpha-1,3-glucosyltransferase): ALG8-CDG (ORPHA:79325, occasional)
- AP2M1 (adaptor related protein complex 2 subunit mu 1): Epilepsy with myoclonic-atonic seizures (ORPHA:1942, very rare)
- CHD2 (chromodomain helicase DNA binding protein 2): Epilepsy with myoclonic-atonic seizures (ORPHA:1942, very rare)
- COG5 (component of oligomeric golgi complex 5): COG5-CDG (ORPHA:263487, occasional)
- ELN (elastin): Autosomal dominant cutis laxa (ORPHA:90348, very frequent)
- FBLN5 (fibulin 5): Autosomal dominant cutis laxa (ORPHA:90348, very frequent); cutis laxa, autosomal dominant 2 (OMIM:614434)
- FBXO22 (F-box protein 22): Tayoun-Maawali syndrome (OMIM:621184, 2/15)
- GORAB (golgin, RAB6 interacting): geroderma osteodysplasticum (OMIM:231070, 8/8)
- KCNJ6 (potassium inwardly rectifying channel subfamily J member 6): Keppen-Lubinsky syndrome (ORPHA:435628, very frequent)
- LIFR (LIF receptor subunit alpha): Stüve-Wiedemann syndrome 1 (OMIM:601559, 2/6)
- LMNA (lamin A/C): Hutchinson-Gilford progeria syndrome (ORPHA:740, very frequent); LMNA-related cardiocutaneous progeria syndrome (ORPHA:363618, very frequent)
- MRPS2 (mitochondrial ribosomal protein S2): combined oxidative phosphorylation deficiency 36 (OMIM:617950, 1/2)
- NEXMIF (neurite extension and migration factor): Epilepsy with myoclonic-atonic seizures (ORPHA:1942, very rare)
- PIK3R1 (phosphoinositide-3-kinase regulatory subunit 1): SHORT syndrome (OMIM:269880, 5/7)
- POLR3A (RNA polymerase III subunit A): Wiedemann-Rautenstrauch syndrome (OMIM:264090, 3/3); Wiedemann-Rautenstrauch syndrome (ORPHA:3455, frequent)
- SCN1A (sodium voltage-gated channel alpha subunit 1): Epilepsy with myoclonic-atonic seizures (ORPHA:1942, very rare)
- SLC25A24 (solute carrier family 25 member 24): Fontaine progeroid syndrome (OMIM:612289, 9/9)
- SLC2A1 (solute carrier family 2 member 1): Epilepsy with myoclonic-atonic seizures (ORPHA:1942, very rare)
- SLC6A1 (solute carrier family 6 member 1): Epilepsy with myoclonic-atonic seizures (ORPHA:1942, very rare)
- SMARCA2 (SWI/SNF related BAF chromatin remodeling complex subunit ATPase 2): intellectual disability-sparse hair-brachydactyly syndrome (OMIM:601358, 2/3)
- SYNGAP1 (synaptic Ras GTPase activating protein 1): Epilepsy with myoclonic-atonic seizures (ORPHA:1942, very rare)
- TALDO1 (transaldolase 1): Transaldolase deficiency (ORPHA:101028, frequent)
- TOR1A (torsin family 1 member A): arthrogryposis multiplex congenita 5 (OMIM:618947, 1/4)
- TWIST2 (twist family bHLH transcription factor 2): Barber-Say syndrome (OMIM:209885, 4/12); ablepharon macrostomia syndrome (OMIM:200110, 5/10)
- ZMPSTE24 (zinc metallopeptidase STE24): Hutchinson-Gilford progeria syndrome (ORPHA:740, very frequent)

Genes in whose patients this phenotype was looked for and not seen (2):
- ARID2 (AT-rich interaction domain 2): Coffin-Siris syndrome 6 (OMIM:617808, 0/2)
- EMILIN1 (elastin microfibril interfacer 1): arterial tortuosity-bone fragility syndrome (OMIM:620908, 0/5)

Further genes annotated to more specific terms (48):
ATP6V1E1, CFTR, PTPN11, CSTA, C1R, ENPP1, CHST14, ACD, COL3A1, COG7, DKC1, PYCR1, MED12, ATP6V1A, MAP2K2, PTEN, RTEL1, CAV1, TINF2, EDAR, EDARADD, ZNF469, PARN, ADAMTSL2, RIT1,
ATP6V0A2, KRAS, IKBKG, CDH11, MAP2K1, TBL1XR1, BUD13, PLOD1, RAF1, ABCC6, MRAS, LZTR1, TGM5, EDA, H4C5, NAA10, DSE, TERC, FGFR3, ADAMTS2, BRAF, FGFR2, TERT

Phenotype: Premature skin wrinkling
The presence of an increased degree of wrinkling (irregular folds and indentations) of the skin as compared with age-related norms.
Identifier: HP:0100678
Parent terms: is a Prematurely aged appearance
Child terms with annotated genes: Periorbital wrinkles (6); Excessive wrinkled skin (43); Neonatal wrinkled skin of hands and feet (2); Facial wrinkling (3); Premature glabellar skin wrinkling (1)
